Organism: Homo sapiens
Source: CellMarker 2.0
Tissue: Lymph
Condition: High-grade serous ovarian cancer

Marker genes (3):
- CTLA4 (cytotoxic T-lymphocyte associated protein 4): review (PMID 33963000)
- FOXP3 (forkhead box P3): review (PMID 33963000)
- IL2RA (interleukin 2 receptor subunit alpha): reported as CD25; review (PMID 33963000)

Cell type: Regulatory T(Treg) cell, Lymph, High-grade serous ovarian cancer
Cell Ontology: CL:0000815
Papers: Single-cell Profiles and Prognostic Impact of Tumor-Infiltrating Lymphocytes Coexpressing CD39, CD103, and PD-7 in Ovarian Cancer. Clinical cancer research : an official journal of the American Association for 2021 (PMID 33963000)
